Curated Gene Ontology annotations of one organism
Evidence codes: ISS sequence or structural similarity

mitochondrial inner membrane (cellular component, GO:0005743)
- MT-CYB (Cytochrome b): located in, ISS

Organism: Hystrix africaeaustralis
